SSX2 (SSX family member 2)
Homo sapiens, RegNetwork

Targets (3):
- MMP2 (matrix metallopeptidase 2)
- SSX2IP (SSX family member 2 interacting protein)
- RAB3IP (RAB3A interacting protein)
